pentosuria
Homo sapiens, DISEASES (Jensen lab), knowledge channel; confidence from 1 to 5

An amino acid metabolic disorder characterized by excretion of excess pentose L-xylulose (1-4 g/day) in the urine that has material basis in homozygous or compound heterozygous mutation in DCXR on 17q25.3.

Identifier: DOID:0111258
Synonyms: essential pentosuria; L-Xylulose reductase deficiency; L-Xylulosuria; PNTSU; xylitol dehydrogenase deficiency
Parent terms: is a autosomal recessive disease; is a carbohydrate metabolic disorder; is a amino acid metabolic disorder

Genes annotated directly (1):
- DCXR (dicarbonyl and L-xylulose reductase): confidence 5, MedlinePlus
